MP_ABNORMAL_HYALURONIC_ACID_LEVEL
Mus musculus, MSigDB 2026.2.Mm, Mammalian Phenotype Ontology

any anomaly in the amount of hyaluronic acid, an anionic nonsulfated glycosaminoglycan containing the constituent sugars: glucuronic acid and glucosamine

Exact source: MP:0014426

Members (10):
Fgf9, Sim2, Stab2, Wrn, Col2a1, Atp7b, Golgb1, Eif2b5, Hyal2, Hyal1
